# regulation of cytoplasmic translation

Organism: Danio rerio
Source: FishEnrichr library Phenotype GeneRIF Predicted zscore
Set type: genes predicted for the term from their co-expression with genes already linked to it

Genes (65):
tmod4, col4a6, rpl22, zeb1b, smyd1b, hars, vgll4b, tnni2a.4, smyhc1, rps19, rtn4a, msrb3, rock2a, unc45b, fabp1b.1, cdh2, paics, jam3b, mvp, dtnba, chrnd, ak2, cav3, sdc2, col18a1a,
gatm, akt2, rpl3, myh10, gpib, cav1, tars1, myo1cb, actn3a, plod1a, gas6, mef2ca, gamt, naca, mylpfa, rpl5a, flncb, cct2, myhz2, meis1b, styxl2, dusp6, ephb4b, iars1, rpl36,
hsd17b4, myo1b, myo18aa, znf503, rpl22l1, gpx4b, cdon, gapdh, rab11a, col4a5, fzd2, vdac2, ybx1, enc3, nme2b.1
